Organism: Mus musculus
Source: Alliance of Genome Resources curated wild-type expression
Aspect: anatomical structure

Genes expressed here (4):
- Lamc3 (laminin gamma 3): (TS28, immunohistochemistry) PMID:22222602
- Col15a1 (collagen, type XV, alpha 1): (TS28, immunohistochemistry) PMID:11827796
- Lamb1 (laminin B1): (TS28, immunohistochemistry) PMID:7898049
- Hspg2 (perlecan (heparan sulfate proteoglycan 2)): (TS28, immunohistochemistry) PMID:22222602

Structure: renal tubule basement membrane
Identifier: EMAPA:37490
Parent terms: part of renal tubule
